# Repaglinide

Organism: Homo sapiens
Source: Enrichr library MAGMA Drugs and Diseases
Set type: genes mapped to variants associated with a trait
Resource: https://github.com/nybell/drugsets/tree/main/DATA/GENESETS

Genes (16):
- ABCC8 (ATP binding cassette subfamily C member 8)
- AR (androgen receptor)
- NEUROD1 (neuronal differentiation 1)
- KCNJ11 (potassium inwardly rectifying channel subfamily J member 11)
- NR1I2 (nuclear receptor subfamily 1 group I member 2)
- PPARG (peroxisome proliferator activated receptor gamma)
- KCNQ1 (potassium voltage-gated channel subfamily Q member 1)
- CYP2C8 (cytochrome P450 family 2 subfamily C member 8)
- IGF2BP2 (insulin like growth factor 2 mRNA binding protein 2)
- ABCC9 (ATP binding cassette subfamily C member 9)
- CYP3A4 (cytochrome P450 family 3 subfamily A member 4)
- PAX4 (paired box 4)
- TCF7L2 (transcription factor 7 like 2)
- SLC30A8 (solute carrier family 30 member 8)
- KCNJ1 (potassium inwardly rectifying channel subfamily J member 1)
- NOS1AP (nitric oxide synthase 1 adaptor protein)
